# protein insertion into mitochondrial inner membrane from matrix (GO:0032979)

Organism: Homo sapiens
Source: miEAA, GO Annotations indirect mature

microRNAs (117):
hsa-miR-580-3p, hsa-miR-1288-5p, hsa-miR-3135a, hsa-miR-6849-3p, hsa-miR-4639-3p, hsa-miR-6770-5p, hsa-miR-3913-5p, hsa-miR-371b-5p, hsa-miR-100-5p, hsa-miR-3681-3p, hsa-miR-6890-3p, hsa-miR-654-5p, hsa-miR-650, hsa-miR-1304-5p, hsa-miR-16-5p, hsa-miR-6788-5p, hsa-miR-5698, hsa-miR-4537, hsa-miR-1262, hsa-miR-301b-3p, hsa-miR-3613-3p, hsa-miR-508-5p, hsa-miR-23b-3p, hsa-miR-6742-3p, hsa-miR-3122,
hsa-miR-6499-3p, hsa-miR-6086, hsa-miR-4638-5p, hsa-miR-4294, hsa-miR-6778-3p, hsa-miR-3689b-3p, hsa-miR-5693, hsa-miR-5008-5p, hsa-miR-6783-3p, hsa-miR-450a-1-3p, hsa-miR-6829-3p, hsa-miR-455-3p, hsa-miR-661, hsa-miR-4728-5p, hsa-miR-3612, hsa-miR-642b-3p, hsa-miR-3672, hsa-miR-3194-3p, hsa-miR-6765-5p, hsa-miR-2467-3p, hsa-miR-383-3p, hsa-miR-216a-3p, hsa-miR-939-3p, hsa-miR-18a-3p, hsa-miR-6089,
hsa-miR-6720-5p, hsa-miR-6799-5p, hsa-miR-373-5p, hsa-miR-30c-1-3p, hsa-miR-196a-5p, hsa-miR-128-3p, hsa-miR-4761-5p, hsa-miR-93-3p, hsa-miR-372-5p, hsa-miR-6511a-5p, hsa-miR-6794-3p, hsa-miR-4701-3p, hsa-miR-6800-5p, hsa-miR-6721-5p, hsa-miR-6883-5p, hsa-miR-671-5p, hsa-miR-377-5p, hsa-miR-98-5p, hsa-miR-887-5p, hsa-miR-4284, hsa-miR-6852-5p, hsa-miR-1253, hsa-miR-873-3p, hsa-miR-541-3p, hsa-miR-6500-3p,
hsa-miR-6836-3p, hsa-miR-542-3p, hsa-miR-3689c, hsa-miR-7106-5p, hsa-miR-6513-5p, hsa-miR-4257, hsa-miR-6785-5p, hsa-miR-642a-3p, hsa-miR-371a-5p, hsa-miR-3614-5p, hsa-miR-6791-3p, hsa-miR-6864-3p, hsa-miR-30c-2-3p, hsa-miR-2276-3p, hsa-let-7b-5p, hsa-miR-149-3p, hsa-miR-6516-5p, hsa-miR-766-3p, hsa-miR-1827, hsa-miR-26b-5p, hsa-miR-6510-3p, hsa-miR-1273h-5p, hsa-miR-1307-3p, hsa-miR-3689a-3p, hsa-miR-602,
hsa-miR-6779-5p, hsa-miR-30b-3p, hsa-miR-6741-3p, hsa-miR-6736-5p, hsa-miR-660-3p, hsa-miR-1304-3p, hsa-miR-1343-3p, hsa-miR-6512-3p, hsa-miR-92a-3p, hsa-miR-6796-3p, hsa-miR-6722-5p, hsa-miR-7977, hsa-miR-6776-5p, hsa-miR-5001-3p, hsa-miR-1910-3p, hsa-miR-616-5p, hsa-miR-6780a-5p
